lens
Mus musculus, Enrichr library Mouse Gene Atlas

Set type: genes expressed above or below average in a tissue or tissue sample
Resource: http://biogps.org/downloads/

Genes (946):
4921509A06Rik Galc 9330159N22Rik 4930512B01Rik Tmem167 Sox1 Cldn1 Rabl6 Psmc1 Gnal 2810047C21Rik1 Tbc1d20 A230056J06Rik 2500004C02Rik 4930528A17Rik Rnf180 Dpys 5730507A11Rik Tatdn1 LOC100504619 Atxn2 C86942 Zcrb1 Cables1 Iqsec2
Napb Dipk2a 4930447K03Rik Magi3 Ankrd29 H2-D4 4930564B12Rik LOC100503829 Arl5a Abcc5 Col4a1 Zfp3 D19Ertd744e Crybb2 Mid1 Prrt4 Zfp410 3110056J03Rik Itsn1 Tacc2 4930544L18Rik St6galnac3 Tfap2a Pacsin3 Tgfb2
Ndrg1 Crybb3 Ppp4r2 Ppcdc Adra2c Sema5a Evi5l 2900022B07Rik Lcorl 5830462O15Rik Ambn 9330175E14Rik Cox11 Cpeb1os1 4930456K20Rik Rsph10b Phf2 Fam78b Figla Ttll1 Rps3 Fnta Litchi Aktip Lyg2
Lsamp Bccip Arih1 Tbc1d5 Mapk8ip3 Flrt2 Zswim9 Gm6297 D630024D03Rik Neudnr Men1 D830026I12Rik Mark2 Zfp133-ps Chrna5 P4ha1 Castor1 Rab27b 4933404M09Rik Prxl2b 2900069G24Rik Tomm7 Vps8 Megf9 AI848615
Smad1 Tmem177 Kis2 4930474A20Rik Kpna4 Sbspon Kirrel3 Gm8350 Coro2b Gtpbp3 2310024H09Rik 9430063H18Rik Ccnc Bfsp2 Zfp608 Dnmbp Ppp2r5e Hes2 Mpp3 Crygs Hnrnph3 Romo1 2310014F06Rik Gmeb1 Ccdc34
0610040F04Rik A730052K04Rik Gpr45 Bicd1 4833427F10Rik Nudt21 Krtap31-1 Agfg1 Ppp2r2c Myo18b 4930565N06Rik Mxra7 Osbpl11 Gm9798 4930429D17Rik 5930403N24Rik Bpifa5 B3gnt5 Nkx1-2 2700068H02Rik Tshz2 Fgfr3 2310061A09RIK D2Ertd210e Nyx
Opa3 Gja8 Rbm3os Chaserr LOC100504029 Zfp566 Mob3b Map2k2 Tspan8 Stau2 D13Ertd324e 9530002O20Rik Kbtbd6 Alppl2 Anapc16 Wnt5b Adissp Ccdc82 Six3 Herpud2 Gm10791 A230057D06Rik Dnlz Mip Trim9
Gja10 8030476L19Rik Rbpjl 1700084J12Rik Zfp454 BC004004 Rspo2 Vit Prickle1 LOC100504040 Wnt7a LOC106740 Fkbp1a Clasp2 Mtfr1l Hebp2 LOC100503484 Gdi2 Gprc5b Ssbp1 Mrpl41 Cryab 9630013A20Rik Smok3a A930023M06Rik
2010007E15Rik Paqr3 Tcf19 Rbm24 Itga6 9430018C23Rik Gm5124 Ccnb3 Nap1l1 C330024D21Rik Plod1 Iqgap1 Prox2 Ifnab Ccng1 Sdk1 Mettl16 Slc38a2 Cttn AI616248 Pax4 Elp4 Pgap2 Lrrc42 LOC100504349
Cryba1 5430434G16Rik 5330411O13Rik Mtnr1a Cphx1 Prag1 4933425B07Rik Cryba2 AA388235 Tmem201 Zfp358 Rwdd4a Mbd3l2 Eif3l 4933436P19Rik Usp45 Lamb1 Dnajb2 Klhl25 Plaat3 Nxn 2900060N12Rik Srp14 Atg3 LOC100503660
Tsr2 Sema5b 4930526I15Rik Sin3b Il1f10 Anp32a Mepce Mfap2 Cenpo 2700080J24Rik Mkln1 BC006965 Chrdl1 9430024C03Rik E130116L18Rik LOC100503690 Crygf Dkk4 C330026N13Rik Hs3st3b1 Igfbp7 Chrnb2 E330012B07Rik Grifin Ccdc166
Tjp1 Ccdc66 Klhl33 H2-T18 Dtna Tox3 Htr6 Stk3 Urgcp C77144 C77874 AU022331 Letm2 Tent5c Scrt2 Gpr63 Tex9 Gdf11 Spry3 Shisal2b Chl1 Klhdc3 Nf1 Nrip1 D12Ertd216e
Maml1 Nsd2 Gatad2b Strada Vamp3 Tet1 Spon1 C79491 Slc19a3 3110018I06Rik Dapl1 C230006B20 Mef2b Rnf121 2310016D03Rik Sptlc1 Kndc1 Trappc12 Psmd9 Gss Etf1 Spag16 4930517N10Rik 5830437K03Rik Pea15a
2300009A05Rik Syp Amelx Cryba4 Akirin1 C920006O11Rik C78200 Stambpl1 Kcnj9 4833406M21Rik Arrdc4 Sync Farp2 9130403I23Rik Tktl1 Rimklb A930009A15Rik Nfatc4 Piezo2 Herc2 C80865 E530011L22Rik 4933436N17Rik Ptpru 2700054A10Rik
Ubr5 Usp26 Slc6a11 Gdap2 Zfp772 Grid1 Ttc27 Mtmr3 Ddo Ddx59 LOC552913 Insr Lix1 Mcc 2410049M19Rik 1600022D10Rik Or52n4 Btf3l4 C78344 Usp48 Arsi Paics Pcmt1 Pnrc1 Specc1
Cux2 Fcamr Usp10 AI848100 6720454L07Rik Zfp652os Caprin2 AI662168 Gm4850 Alyreffm1 1110004M10Rik Myo1b Gm10776 Fam236f Btbd1 Crygd Maf Nectin1 Lim2 D630045J12Rik Tdrd3 Svbp Jpx Prop1 Dmwd
Pcbd2 Syt7 Bcl2l13 LOC269472 Qtman Kcnh2 D10Ertd533e Trmt10c Ints8 Wnt8b Htra1 Sapcd1 Plekha4 C130078N14 Six3os1 Spag5 Dlx4 Magi1 A730054J21Rik Cadm1 Sfswap Tmem229a Sfrp1 Kifc3 Gjd4
Adamts18 Pitx3 Sipa1l3 Dhx32 Oga Hoxd12 D4Ertd103e H1f2 4930447I22Rik Tex2 Arhgef11 Kat14 Pard3b 5730521K06Rik 1700037N05Rik Rad51b Pias2 Fzd10os Tom1l1 Aagab Metap2 Ube2m Cd99l2 5430416B10Rik Fyttd1
Crygb 4921523P09Rik Arvcf Snx22 Wnt7b C80276 D5Ertd615e Or8a1b Cd24a Tmem40 Mgat3 Tmlhe Ston2 Hcfc1r1 Fbxw21 Foxe3 Wbp1 Apba3 Atg10 Crygn Usp15 A930002H02Rik Bhlha9 Matcap1 1700082C02Rik
Rmc1 Lypd6 Ldah Myo5b Sdhaf3 Fbxw19 Gm5148 7530414M10Rik Xrcc6 Tmco4 9430078K24Rik Nrep Nmur2 Irx6 Draxin Fam120c Crybb1 Tmem200c Ahsa2 AA672641 Armcx2 D8Ertd575e 5033428C03Rik Mtpn Slc24a4
Wdr12 C230035I16Rik Tmem269 Fech 4930594C11Rik Cdh23 4930473M17Rik Fdft1 Samd10 Mocs2 Sall1 Vav2 Ssx2ip Nhsl1 Col4a4 Lnpk Sorbs1 Ttll5 Zfp51 Fam89a Mrpl28 Zfp536 Ankrd24 Gas2 Clrn1
A930033C23Rik Bcl7a Sptan1 4933433M23Rik Ube2s Gpr160 Them4 Atxn10 Fat1 5730410E19RIK Camk4 Tbx3 Ntn5 Pck1 5430425E15Rik 5430402O13Rik Pakap Zfp703 Wdsub1 Psen1 Cstf2 Foxn1 Prdm16 Cdc42bpa Ark2c
D530031A16Rik Agbl4 C030010L15Rik Gje1 Tfcp2l1 2900057B20Rik Col4a5 Mtor Macroh2a2 Pth2r Carhsp1 Alg2 C80360 B230114A03Rik Sox2ot Fis1 Mtpap Jazf1 Baalc Rpap2 9630002D21Rik LOC100503671 Rims2 Uhrf2 Bnip3l
Pfdn5 Casz1 4930453O03Rik Dact3 Yaf2 Cd151 Gja3 Nfix Brwd3 Klhdc8b 4933407G14Rik Cyb5r2 Prrc2a Foxl1 C79015 3110067C02Rik Ift25 Crim1 Hfe 2310043M15Rik 4930553P18Rik 4930434B07Rik Acp7 Tmem273 Map3k5
Il1r1 Cdc42ep4 Prox1 2810408B13Rik Hars1 4930513N20Rik Cmc2 Incenp Cryaa Zfp943 Msh3 Amigo2 5033417F24Rik Pon2 LOC100046658 Krtap6-5 4930588J15Rik 9530067L11Rik Fancc Wac Ccdc180 Gm9873 Adam22 Smarcc1 Fez2
Snhg12 Glo1 Psmc2 Gtf2ird1 Birc7 Ces5a Prkg1 2310026I22Rik Krtap26-1 Clnkos Gulp1 Ctnna2 Rmst 4933403L11Rik Tmem63b Larp4 Nsmce1 2900005J15Rik Rtraf 4933435E02Rik Ncam1 Klhl35 Hnrnpdl Kctd3 Mboat1
9430021M05Rik Fktn Med6 Cog4 Snhg6 Zfp112 D530014G21Rik Kdm7a Fgfrl1 Pear1 Eif5b Hoxb7 Nap1l4 Sema6d Spart 4930518F22Rik 4930429N05Rik Pkp2 Mier3 Calm3 Grin2d Itgb5 Atp1b1 A230001M10Rik Ncor1
Hsf4 Phka2 Igdcc4 Nol3 Plk5 AU015581 Mturn Zfp931 Mrpl17 Snapc3 Cybrd1 Ank2 Misfadt Rai2 Btbd3 8430437L04Rik C76411 9130001E16Rik BC032203 Txndc15 Lrch3 2810429I04Rik Dnm2 Arl3 C030009J22Rik
Zfp354b Dnajb1 AA517650 Zdhhc14 Mbnl2 Adcy5 Fgf2os Kcnj6 Pithd1 4930483C01Rik Rad23b Tnfaip6 C78142 Mrps6 Mrpl21 LOC100503869 Prkab2 D7Bwg0826e Nxph4 Frem2 Smco3 5830408B19Rik Cpq GM9817 Pcnx1
AI835735 Ewsr1 Polr3k Tdrd7 5230400M06Rik Mtmr7 E130119H09Rik D730045A05Rik AI848258 Psmf1 Surf6 Zbtb41 Sae1 9130009M17Rik Rac1 Chrna4 Ube2k Ivns1abp Dmac2l Prkaca Duxf3 Rbm46os Bola2 D16Ertd472e Gatad1
Oxsm Polr2f C77190 Fam219b Arfgap2 Coro1c Zfp68 Zfp617 D530015H24Rik LOC100505042 Tlr4 Il20 Haus7 Sptb 4930504C09Rik Irf2bpl AA517562 Ccdc69 Gpr62 A430108G06Rik A930005H10Rik Ints3 AU021760 Lsm6 Sugp2
Dkk3 Kcnq2 Purb Slc15a4 Cnn3 Kif21a Cpt2 1110019D14Rik Fpr-rs4 Pbx3 R3hdm4 Bmf Vmn2r1 Uqcrq 4930509J09Rik D2Ertd63e Zfp689 Pip5kl1 5330421F21Rik Tssk5 4933427E13Rik A230070E04Rik Dennd6a Hdhd5 Fbxw22
Zbtb8b Sesn3 LOC545681 Nrcam Igkv1-135 Necab1 Nectin3 Ddost Psmb1 8030456M14Rik Cdc37l1 2810414N06Rik Ucn Ccdc201 Kif3a Fn3krp Cryzl1 Snhg8 Rcan1 Erbb4 4933433N18Rik Amph Fign 4930517G19Rik C430049A07Rik
Pex5l Smyd3 Hmgn3 4921532D01Rik 6530403M18Rik Krt17 BC010981 Ing2 Psmd13 Hmx1 Macroh2a3 Dedd Gipc1 Col4a3 Tmem178 Glrx2 Supv3l1 Slc25a36 1700092E19Rik 2310057B04Rik 4930473H19Rik 6030407O03Rik 5830426C09Rik 5830440H09Rik Epb41l4a
Gm10785 Insrr Col4a6 Slc25a17 Zmiz1 Cyp3a44 Ddx1 2310015A10Rik 4933435C09Rik Setd7 Washc3 Rilpl1 Tubgcp4 Zfp93 Lmtk3 2600014E21Rik Park7 Mb21d2 D730001G18RIK Spaca6 Gtf2h5 Mab21l1 Zfp248 3300002A11Rik Mras
Wdr4 Habp4 Arl4a Tut1 Psmd7 4933411E06Rik Gm10266 C79329 Iftap Gm9885 Dnase2b Atp6v1b2 Ttc32 Sptbn2 Gtf3c6 Aar2 2210416O15Rik Dock5 Nudcd3 Slc35b4 St8sia2 Tbc1d7 Il1rapl2 Rab11fip4os1 Cryga
A730091E23Rik 6430710C18Rik 4930474H20Rik Spata2 Chfr Plekha7 Csmd2 Ptprd Ripor3 Sorbs2 Ypel2 Bfsp1 AA414992 Pabpc1l 5430405H02Rik Slc39a13 Ext2 2210019G11Rik LOC100502745 Upf2 Mm2pr Dynlt3 Rab39b A930036I15Rik Mcpt1
Dmrta2 Tex26 Etfrf1 C77683 D15Ertd492e Slc15a2 B3gat1 Pax6 Scp2 Ccnjl 5730406E14Rik Ccbe1 Chrng Celf1 Plut Abtb2 Serf2 4930563F15Rik 4930544N03Rik 4933428L01Rik Bmpr1a
